membrane protein proteolysis
Aspergillus nidulans FGSC A4, Gene Ontology annotations

The proteolytic cleavage of a transmembrane protein leading to the release of its intracellular or ecto-domains.

Identifier: GO:0033619
Parent terms: is a proteolysis
Aspect: biological process
Evidence codes: IEA electronic annotation

Genes annotated directly (1):
- ANIA_05588 (i-AAA protease YME1): involved in, IEA
